# vestibular receptor cell development

Organism: Homo sapiens
Source: Gene Ontology annotations
Aspect: biological process
Evidence codes: IEA electronic annotation; ISS sequence or structural similarity

The process whose specific outcome is the progression of a vestibular receptor cell over time, from its formation to the mature structure. Cell development does not include the steps involved in committing a cell to a specific fate.

Genes annotated directly (1):
- GRXCR1 (glutaredoxin and cysteine rich domain containing 1): involved in, ISS; IEA

Further genes annotated to more specific terms (1):
PLS1

Identifier: GO:0060118
Synonyms: vestibular hair cell development
Parent terms: is a inner ear receptor cell development; part of vestibular receptor cell differentiation
Child terms with annotated genes: vestibular receptor cell morphogenesis (1)
